cho
Homo sapiens, Harmonizome dataset Phosphosite Textmining Biological Term Annotations

Set type: biological term
Association: protein-biological term associations by occurrence of biological term in abstracts of publications describing phosphosite on protein
Measurement: association by text-mining

Genes (70):
MAPK1 NPY1R KCNK3 SHC1 HCRTR1 ACACB RPS6KB1 IL1R1 KCNE3 DRD4 ITGB1BP1 TRPC4 CCKAR GP1BA IGFBP1 OPRM1 JAM2 CREB1 APP SSTR2 ITGB3 GOLGA2 PLD2 PRKAA2 AKT1
FPR2 VIPR1 KCNQ1 ITGA4 CTNNB1 GHR MAPT ADRB2 PTPN11 EGFR HRH1 SRC PRKACB STX17 ELK1 OSBP CDH5 ACE PPARA OPRK1 CERT1 RAB4A NTRK1 TRPV1 ITPKA
NR3C1 PPP1R3A PRKCG ITGA3 KCNQ4 GP1BB PLD1 MAPK3 KCNN4 PLCG1 CEACAM1 KCNE1 PDGFRB PTK2 PDCL INSR TFRC GJA1 IRS1 CACNA1C
